# succinate-semialdehyde dehydrogenase (NAD+) activity (GO:0004777)

Organism: Mus musculus
Source: miEAA, GO Annotations indirect mature

microRNAs (1):
mmu-miR-124-3p
